# AHR (aryl hydrocarbon receptor) (part 4 of 6)

Organism: Homo sapiens
Source: GTRD 20.06
Method: at least one ChIP-seq meta-cluster of the factor in the promoter, -1000 to +100 bp from the transcription start site

Bound genes, continued:
H2BC16P, H2BC17, H2BC18, H2BC20P, H2BC21, H2BC26, H2BC4, H2BC7, H2BC8, H2BC9, H3-3A, H3-3B, H3C1, H3C10, H3C12, H3C4, H3C5P, H3C6, H3C7, H3C8, H3C9P, H3P1, H3P25, H3P42, H3P7,
H4C1, H4C11, H4C12, H4C16, H4C2, H4C4, H4C8, H6PD, HAAO, HABP2, HABP4, HACD1, HACD2, HACD3, HACE1, HACL1, HACL2, HADH, HADHA, HADHB, HAGH, HAGHL, HAL, HAND2-AS1, HAO1,
HAP1, HAPLN1, HAPLN2, HAPSTR1, HAPSTR2, HAR1B, HARBI1, HARS1, HARS2, HAS2, HAS2-AS1, HAS3, HASPIN, HAT1, HAUS1, HAUS3, HAUS4, HAUS5, HAUS5-DT, HAUS7, HAUS8, HAVCR2, HAX1, HBA1, HBM,
HBP1, HBS1L, HCAR1, HCAR3, HCCAT5, HCCS, HCCS-DT, HCFC1, HCFC1R1, HCFC2, HCG15, HCG18, HCG20, HCG25, HCG27, HCG4P8, HCG9, HCLS1, HCN3, HCP5, HDAC1, HDAC11, HDAC11-AS1, HDAC2, HDAC3,
HDAC4, HDAC4-AS1, HDAC5, HDAC6, HDAC7, HDAC8, HDDC2, HDGF, HDGFL2, HDGFL3, HDHD3, HDHD5, HDIP1, HDLBP, HEATR1, HEATR4, HEATR5A, HEATR5A-DT, HEATR5B, HEATR6, HEBP1, HEBP2, HECA, HECTD1, HECTD2,
HECTD3, HECTD4, HECW1, HECW2, HECW2-AS1, HEG1, HEIH, HELB, HELLS, HELQ, HELT, HELZ, HELZ2, HEMK1, HENMT1, HERC1, HERC2P2, HERC3, HERC4, HERC6, HERPUD1, HERPUD2, HERPUD2-AS1, HES1, HES2,
HES5, HES6, HEXA, HEXA-AS1, HEXD, HEXIM1, HEXIM2, HEXIM2-AS2, HEY1, HEY2, HEY2-AS1, HGFAC, HGH1, HGS, HGSNAT, HHATL, HIBADH, HIBCH, HID1-AS1, HIF1A, HIF1AN, HIGD1A, HIGD1C, HIGD2A, HIGD2B,
HIKESHI, HILPDA, HILPDA-AS1, HINFP, HINT1, HINT2, HINT3, HIP1, HIP1R, HIPK1, HIPK1-AS1, HIPK2, HIPK3, HIRA, HIRIP3, HISLA, HIST1H3B, HIST1H3C, HIVEP1, HIVEP3, HJURP, HJV, HK1, HK2, HK2-DT,
HLA-A, HLA-B, HLA-DMA, HLA-DMB, HLA-DOA, HLA-DPA1, HLA-DQB1, HLA-DQB1-AS1, HLA-DRA, HLA-DRB5, HLA-DRB6, HLA-E, HLA-F, HLA-F-AS1, HLA-G, HLCS, HLCS-AS1, HLF, HLTF, HLTF-AS1, HM13, HMBOX1, HMBS, HMCES, HMCN1,
HMG20A, HMG20B, HMGA1, HMGA2, HMGB1, HMGB1P50, HMGB2, HMGB3P22, HMGCL, HMGCLL1, HMGCR, HMGCS1, HMGCS1P1, HMGCS2, HMGN1, HMGN2, HMGN3, HMGN4, HMGN5, HMGXB3, HMGXB4, HMMR, HMOX1, HMOX2, HMSD,
HNF1A-AS1, HNF4A-AS1, HNF4G, HNRNPA0, HNRNPA1, HNRNPA1P57, HNRNPA2B1, HNRNPA3, HNRNPA3P7, HNRNPAB, HNRNPC, HNRNPD, HNRNPDL, HNRNPF, HNRNPH1, HNRNPH2, HNRNPH3, HNRNPK, HNRNPL, HNRNPLL, HNRNPM, HNRNPR, HNRNPU, HNRNPUL1, HNRNPUL2,
HNRNPUL2-BSCL2, HOMER2, HOMER3, HOMEZ, HOOK1, HOOK2, HOPX, HOTAIR, HOTAIRM1, HOXA1, HOXA11, HOXA11-AS, HOXA13, HOXA4, HOXA5, HOXA6, HOXB1, HOXB5, HOXB7, HOXC-AS1, HOXC10, HOXC4, HOXC6, HOXC8, HOXC9,
HOXD11, HPCAL1, HPF1, HPN, HPRT1, HPS1, HPS3, HPS4, HPS5, HPS6, HPSE, HPSE2, HPX, HRAS, HRCT1, HRH1, HRH2, HRH3, HRK, HROB, HS1BP3, HS3ST3B1, HS3ST5, HS6ST1, HS6ST2,
HS6ST3, HSBP1, HSCB, HSD11B1L, HSD17B1, HSD17B1-AS1, HSD17B10, HSD17B11, HSD17B12, HSD17B14, HSD17B3, HSD17B4, HSD17B6, HSD17B7, HSD17B7P2, HSD17B8, HSD3B7, HSD52, HSDL1, HSDL2, HSF1, HSF2, HSF2BP, HSF4, HSH2D,
HSP90AA1, HSP90AB1, HSP90B1, HSPA12A, HSPA13, HSPA14, HSPA1A, HSPA1B, HSPA1L, HSPA2, HSPA2-AS1, HSPA4, HSPA4L, HSPA5, HSPA5-DT, HSPA6, HSPA8, HSPA9, HSPB1, HSPB2, HSPB2-C11orf52, HSPB6, HSPB8, HSPB9, HSPBAP1,
HSPBAP1P1, HSPBP1, HSPD1, HSPD1P14, HSPE1, HSPE1-MOB4, HSPH1, HTATSF1, HTD2, HTR1A, HTR2C, HTR5A, HTR7P1, HTT, HUNK, HUS1, HYAL2, HYAL3, HYCC1, HYCC2, HYDIN, HYI, HYI-AS1, HYKK, HYLS1,
HYMAI, HYOU1, HYPK, IAH1, IARS1, IARS2, IBA57, IBA57-DT, IBTK, ICA1, ICA1L, ICAM4-AS1, ICAM5, ICE1, ICE2, ICMT, ICMT-DT, ID1, ID2, ID2-AS1, ID3, IDE, IDH1, IDH3A, IDH3B,
IDI1, IDI2-AS1, IDNK, IDS, IDUA, IER2, IER3, IER3IP1, IER5, IER5L, IFFO1, IFFO2, IFI27, IFI27L1, IFI30, IFI44L, IFI6, IFIH1, IFITM10, IFITM3, IFITM5, IFNAR1, IFNGR1, IFNLR1, IFRD1,
IFRD2, IFT122, IFT140, IFT172, IFT20, IFT22, IFT25, IFT27, IFT38, IFT43, IFT46, IFT52, IFT56, IFT57, IFT70A, IFT70B, IFT74, IFT74-AS1, IFT80, IFT81, IFT88, IFTAP, IGBP1, IGBP1C, IGDCC4,
IGF1R, IGF2, IGF2BP1, IGF2BP2, IGF2BP3, IGF2R, IGFBP3, IGFBP5, IGFL4, IGFLR1, IGHA2, IGHD4-4, IGHD5-12, IGHE, IGHEP1, IGHMBP2, IGHV3-57, IGHV4-30-2, IGHVII-60-1, IGHVIII-25-1, IGKC, IGKV6D-41, IGLV1-47, IGLV1-51, IGLV3-19,
IGLV3-21, IGLV4-3, IGLV6-57, IGLV9-49, IGSF3, IGSF8, IGSF9, IGSF9B, IHO1, IK, IKBIP, IKBKB, IKBKB-DT, IKBKE, IKBKG, IKZF3, IKZF4, IKZF5, IL10RA, IL12RB1, IL15, IL16, IL17D, IL17RE, IL17REL,
IL18R1, IL1B, IL1R1, IL1R2, IL1RAP, IL1RAPL1, IL1RAPL2, IL1RN, IL20, IL21R, IL22RA1, IL23A, IL2RA, IL36B, IL36RN, IL40, IL4I1, IL4R, IL5, IL5RA, IL6, IL6R-AS1, IL6ST, IL6ST-DT, IL7,
IL9, IL9R, IL9RP5, ILDR2, ILF2, ILF3, ILF3-DT, ILK, ILRUN, ILRUN-AS1, IMMP1L, IMMP2L, IMMT, IMMTP1, IMP3, IMP4, IMPA1, IMPA2, IMPDH1, IMPDH2, IMPG1, INAFM1, INAVA, INCA1, INCENP,
INF2, ING1, ING2, ING3, ING4, ING5, INHA, INHBA, INIP, INKA2, INKA2-AS1, INO80, INO80B, INO80B-WBP1, INO80C, INO80E, INPP1, INPP4A, INPP4B, INPP5A, INPP5B, INPP5D, INPP5F, INPP5J, INPPL1,
INSC, INSIG1, INSIG1-DT, INSIG2, INSL4, INSM2, INSR, INSYN2B, INTS1, INTS11, INTS12, INTS13, INTS14, INTS2, INTS3, INTS4, INTS5, INTS6, INTS6-AS1, INTS7, INTS8, INTS9, INTU, INVS, IP6K1,
IP6K2, IPMK, IPO11, IPO4, IPO5, IPO7, IPO8, IPO9, IPO9-AS1, IQANK1, IQCB1, IQCE, IQCH, IQCH-AS1, IQCK, IQCN, IQGAP1, IQGAP2, IQGAP3, IQSEC1, IQSEC3P3, IQUB, IRAG1-AS1, IRAG2, IRAK1BP1,
IRAK4, IREB2, IRF1, IRF2, IRF2-DT, IRF2BP1, IRF2BP2, IRF2BPL, IRF3, IRF4, IRF5, IRF6, IRF7, IRF8, IRF9, IRGQ, IRS1, IRS2, IRX4, IRX5, ISCA1, ISCA2, ISCU, ISG20, ISG20L2,
ISL2, ISLR2, ISM1, ISM2, ISOC1, ISOC2, IST1, ISX, ISY1, ISY1-RAB43, ISYNA1, ITCH, ITFG2, ITFG2-AS1, ITGA1, ITGA2, ITGA2-AS1, ITGA2B, ITGA3, ITGA4, ITGA5, ITGA7, ITGA9, ITGA9-AS1, ITGAE,
ITGAL, ITGAM, ITGAV, ITGB1, ITGB1-DT, ITGB1BP1, ITGB2, ITGB3BP, ITGB4, ITGB5, ITGB7, ITGB8, ITGB8-AS1, ITK, ITLN2, ITM2B, ITM2C, ITPK1, ITPKB, ITPKB-IT1, ITPKC, ITPR1, ITPR1-DT, ITPR2, ITPRID2,
ITPRIP, ITSN1, ITSN2, IVD, IVNS1ABP, IWS1, IZUMO1, IZUMO4, JADE1, JADE2, JAG1, JAGN1, JAK1, JAK2, JAK3, JAKMIP1, JAKMIP1-DT, JAKMIP3, JAM2, JAM3, JARID2, JARID2-AS1, JAZF1, JDP2, JHY,
JKAMP, JMJD1C, JMJD4, JMJD6, JMJD7, JMJD7-PLA2G4B, JMJD8, JMY, JOSD1, JOSD2, JPH2, JPH3, JPT1, JPT2, JPX, JRK, JRKL, JSRP1, JTB, JTB-DT, JUN, JUNB, JUND, JUP, KALRN,
KANK1, KANK1-AS1, KANK2, KANK3, KANSL1, KANSL1L, KANSL2, KANSL3, KARS1, KAT14, KAT2A, KAT2B, KAT5, KAT6A, KAT6B, KAT7, KAT8, KATNA1, KATNAL1, KATNAL2, KATNB1, KATNBL1, KATNIP, KAZALD1, KAZN,
KBTBD11, KBTBD11-AS1, KBTBD11-OT1, KBTBD2, KBTBD3, KBTBD4, KBTBD6, KBTBD6-DT, KBTBD7, KBTBD8, KCMF1, KCNAB1, KCNAB2, KCNB1, KCNC1, KCNC2, KCNC3, KCND3, KCNG3, KCNH6, KCNH7, KCNH8, KCNIP1-AS1, KCNIP2, KCNIP2-AS1,
KCNIP3, KCNJ10, KCNJ13, KCNJ15, KCNJ3, KCNK1, KCNK12, KCNK13, KCNK2, KCNK5, KCNK6, KCNMB2, KCNMB4, KCNN3, KCNN4, KCNQ1, KCNQ1OT1, KCNQ2, KCNS2, KCNS3, KCNT1, KCNV1, KCTD10, KCTD11, KCTD12,
KCTD13, KCTD14, KCTD15, KCTD16, KCTD18, KCTD2, KCTD21, KCTD21-AS1, KCTD3, KCTD5, KCTD6, KCTD7, KCTD9, KDELR1, KDELR2, KDF1, KDM1A, KDM1B, KDM2A, KDM2B, KDM3A, KDM3B, KDM4A, KDM4B, KDM4C,
KDM4D, KDM5A, KDM5B, KDM5C, KDM5D, KDM6A, KDM6B, KDM7A, KDM7A-DT, KDM8, KDSR, KDSR-DT, KEAP1, KGD4, KHDC1, KHDC4, KHDRBS1, KHDRBS2, KHK, KHNYN, KHSRP, KIAA0040, KIAA0232, KIAA0319, KIAA0319L,
KIAA0513, KIAA0586, KIAA0753, KIAA0825, KIAA0930, KIAA1143, KIAA1143P2, KIAA1191, KIAA1217, KIAA1549L, KIAA1586, KIAA1671, KIAA1958, KIAA2012, KIAA2013, KIAA2013P1, KICS2, KIDINS220, KIF11, KIF12, KIF13A, KIF14, KIF15, KIF16B, KIF18A,
KIF18B, KIF1B, KIF1C, KIF20A, KIF20B, KIF21A, KIF21B, KIF22, KIF23, KIF23-AS1, KIF26A, KIF27, KIF2A, KIF2C, KIF3A, KIF3C, KIF4A, KIF5B, KIF5C, KIF6, KIFAP3, KIFBP, KIFC1, KIFC2, KIFC3,
KIZ, KLC1, KLC2, KLC3, KLC4, KLF10, KLF11, KLF13, KLF15, KLF16, KLF17P2, KLF2, KLF2-DT, KLF3, KLF4, KLF5, KLF6, KLF7, KLHDC1, KLHDC10, KLHDC2, KLHDC3, KLHDC4, KLHDC7A, KLHDC8A,
KLHL12, KLHL17, KLHL2, KLHL20, KLHL21, KLHL24, KLHL25, KLHL26, KLHL27, KLHL28, KLHL3, KLHL32, KLHL36, KLHL42, KLHL7, KLHL8, KLHL9, KLK1, KLK11, KLK2, KLK4, KLK6, KLKP1, KLLN, KMT2A,
KMT2B, KMT2C, KMT2D, KMT2E, KMT5A, KMT5B, KMT5C, KNL1, KNOP1, KNSTRN, KNTC1, KPNA1, KPNA2, KPNA3, KPNA4, KPNA6, KPNA7, KPNB1, KPNB1-DT, KPNB1P1, KPTN, KRABD2, KRABD3, KRABD5, KRAS,
KRCC1, KREMEN1, KRI1, KRIT1, KRR1, KRT10, KRT10-AS1, KRT13, KRT17, KRT18, KRT18P46, KRT18P56, KRT18P57, KRT18P64, KRT19P2, KRT20, KRT223P, KRT4, KRT40, KRT42P, KRT5, KRT7, KRT7-AS, KRT79, KRT8,
KRT80, KRT8P12, KRT8P25, KRTAP10-1, KRTAP10-2, KRTAP10-4, KRTAP12-3, KRTAP19-8, KRTAP2-5P, KRTAP3-1, KRTAP3-2, KRTAP4-11, KRTAP5-14P, KRTAP5-8, KRTAP5-AS1, KRTCAP2, KRTCAP3, KRTDAP, KSR1, KSR2, KTN1, KTN1-AS1, KXD1, KYAT1, KYAT3,
KYNU, L1CAM, L2HGDH, L3HYPDH, L3MBTL2, LACC1, LACTB, LACTB2, LACTB2-AS1, LACTBL1, LAD1, LAGE3, LAMA2, LAMA3, LAMA4, LAMB1, LAMB2, LAMB3, LAMC2, LAMP1, LAMP2, LAMTOR1, LAMTOR2, LAMTOR3, LAMTOR4,
LAMTOR5, LAMTOR5-AS1, LANCL1, LANCL2, LAP3, LAPTM4A, LAPTM4B, LARGE1, LARGE1-AS1, LARGE2, LARP1, LARP1B, LARP1BP3, LARP4, LARP4B, LARP4B-DT, LARP6, LARP7, LARS1, LARS2, LAS1L, LASP1, LATS1, LATS2, LBH,
LBHD1, LBR, LBX1-AS1, LCA5, LCA5L, LCDR, LCE1A, LCEP1, LCEP2, LCK, LCLAT1, LCMT1, LCMT1-AS1, LCMT2, LCN6, LCN8, LCORL, LCP1, LCT-AS1, LCTL, LDAF1, LDAH, LDB1, LDB3, LDHA,
LDHB, LDHD, LDLR, LDLRAD3, LDLRAD4, LDLRAP1, LDOC1, LEF1, LEKR1, LEMD2, LEMD3, LENG1, LENG8, LENG8-AS1, LENG9, LEO1, LEPR, LEPROT, LETM2, LETMD1, LFNG, LGALS1, LGALS12, LGALS14, LGALS3,
LGALS3BP, LGALS8, LGALS8-AS1, LGALS9, LGI1, LGI3, LGI4, LGMN, LGR4, LGR6, LHFPL2, LHFPL5, LHFPL6, LHPP, LHX2, LHX4, LHX6, LHX9, LIAS, LIFR, LIFR-AS1, LIG1, LIG3, LIG4, LILRA1,
LILRA2, LILRB1, LILRP2, LIMA1, LIMD2, LIMK1, LIMK2, LIMS1, LIN28B, LIN37, LIN52, LIN54, LIN7C, LINC-PINT, LINC00052, LINC00112, LINC00160, LINC00189, LINC00216, LINC00237, LINC00240, LINC00261, LINC00316, LINC00323, LINC00339,
LINC00358, LINC00365, LINC00466, LINC00467, LINC00471, LINC00473, LINC00479, LINC00485, LINC00494, LINC00513, LINC00525, LINC00536, LINC00543, LINC00570, LINC00589, LINC00619, LINC00620, LINC00629, LINC00632, LINC00635, LINC00642, LINC00652, LINC00662, LINC00680, LINC00682,
LINC00689, LINC00847, LINC00851, LINC00857, LINC00863, LINC00868, LINC00869, LINC00877, LINC00879, LINC00881, LINC00885, LINC00886, LINC00896, LINC00901, LINC00910, LINC00921, LINC00933, LINC00937, LINC00939, LINC00940, LINC00957, LINC00973, LINC01003, LINC01011, LINC01012,
LINC01016, LINC01053, LINC01089, LINC01097, LINC01098, LINC01115, LINC01116, LINC01117, LINC01126, LINC01128, LINC01132, LINC01134, LINC01144, LINC01149, LINC01159, LINC01168, LINC01176, LINC01229, LINC01250, LINC01251, LINC01260, LINC01270, LINC01271, LINC01275, LINC01276,
LINC01285, LINC01291, LINC01293, LINC01305, LINC01315, LINC01322, LINC01342, LINC01348, LINC01353, LINC01354, LINC01391, LINC01399, LINC01409, LINC01410, LINC01429, LINC01431, LINC01444, LINC01451, LINC01465, LINC01484, LINC01497, LINC01503, LINC01506, LINC01508, LINC01523,
LINC01527, LINC01531, LINC01547, LINC01550, LINC01555, LINC01558, LINC01569, LINC01572, LINC01586, LINC01600, LINC01607, LINC01609, LINC01611, LINC01623, LINC01635, LINC01641, LINC01671, LINC01680, LINC01682, LINC01686, LINC01703, LINC01716, LINC01730, LINC01750, LINC01762,
LINC01767, LINC01775, LINC01778, LINC01781, LINC01818, LINC01843, LINC01844, LINC01849, LINC01852, LINC01873, LINC01890, LINC01914, LINC01925, LINC01929, LINC01962, LINC01963, LINC01968, LINC01972, LINC01978, LINC01988, LINC01990, LINC01992, LINC01999, LINC02014, LINC02015,
LINC02016, LINC02026, LINC02028, LINC02029, LINC02102, LINC02112, LINC02118, LINC02130, LINC02135, LINC02139, LINC02166, LINC02175, LINC02193, LINC02202, LINC02210, LINC02210-CRHR1, LINC02219, LINC02223, LINC02226, LINC02236, LINC02259, LINC02268, LINC02280, LINC02288, LINC02293,
LINC02312, LINC02321, LINC02343, LINC02356, LINC02361, LINC02366, LINC02372, LINC02387, LINC02395, LINC02408, LINC02434, LINC02453, LINC02454, LINC02458, LINC02464, LINC02492, LINC02518, LINC02525, LINC02532, LINC02542, LINC02569, LINC02579, LINC02593, LINC02611, LINC02613,
LINC02614, LINC02615, LINC02620, LINC02631, LINC02633, LINC02641, LINC02652, LINC02669, LINC02722, LINC02731, LINC02733, LINC02739, LINC02747, LINC02753, LINC02762, LINC02764, LINC02777, LINC02833, LINC02846, LINC02851, LINC02862, LINC02863, LINC02870, LINC02875, LINC02889,
LINC02898, LINC02901, LINC02909, LINC02914, LINC02945, LINC02950, LINC02958, LINC02963, LINC02980, LINC02982, LINC02983, LINC02984, LINC02985, LINC02987, LINC03002, LINC03009, LINC03011, LINC03013, LINC03014, LINC03033, LINC03034, LINC03043, LINC03052, LINC03062, LINC03100,
LINC03126, LINC03133, LINC03143, LINC03146, LINC03235, LINS1, LIPA, LIPC, LIPE, LIPG, LIPH, LIPT1, LIPT2, LIPT2-AS1, LITAF, LITATS1, LIX1, LIX1L, LIX1L-AS1, LLGL1, LLGL2, LLPH, LLPH-DT, LLPHP1, LMAN1,
LMAN1L, LMAN2, LMAN2L, LMBR1, LMBR1L, LMBRD1, LMBRD2, LMCD1, LMF1, LMF2, LMLN, LMNA, LMNB1, LMNB1-DT, LMNB2, LMNTD2, LMNTD2-AS1, LMO3, LMO4, LMO7, LMTK2, LMTK3, LMX1B, LMX1B-DT, LNC-LBCS,
LNCATV, LNCMB1, LNCOC1, LNP1, LNPEP, LNPK, LNX2, LOC100128362, LOC100129554, LOC100130357, LOC100130612, LOC100130801, LOC100131041, LOC100288416, LOC100288637, LOC100289470, LOC100418723, LOC100419318, LOC100419762, LOC100419977, LOC100420066, LOC100420186, LOC100420899, LOC100421116, LOC100421259,
LOC100421775, LOC100422225, LOC100422399, LOC100422493, LOC100422519, LOC100505774, LOC100505942, LOC100506235, LOC100506405, LOC100506911, LOC100507053, LOC100507250, LOC100507562, LOC100533667, LOC100652758, LOC100996437, LOC100996660, LOC101060000, LOC101926907, LOC101927018, LOC101927089, LOC101927259, LOC101927344, LOC101927377, LOC101927410,
LOC101927468, LOC101927557, LOC101927572, LOC101927687, LOC101927769, LOC101927839, LOC101927993, LOC101928053, LOC101928450, LOC101928748, LOC101928893, LOC101928924, LOC101929269, LOC101929270, LOC101929408, LOC101929536, LOC101929566, LOC101929657, LOC101929698, LOC101929718, LOC102723305, LOC102723324, LOC102723341, LOC102723413, LOC102723544,
LOC102723701, LOC102723834, LOC102723896, LOC102724023, LOC102724087, LOC102724159, LOC102724877, LOC105274304, LOC105369147, LOC105369167, LOC105369187, LOC105369308, LOC105369728, LOC105369885, LOC105369908, LOC105370047, LOC105370061, LOC105370103, LOC105370409, LOC105370532, LOC105370777, LOC105370792, LOC105370906, LOC105370921, LOC105370941,
LOC105370954, LOC105370969, LOC105371046, LOC105371062, LOC105371083, LOC105371240, LOC105371559, LOC105371597, LOC105371734, LOC105371956, LOC105372165, LOC105372253, LOC105372295, LOC105372424, LOC105372430, LOC105372435, LOC105372480, LOC105372705, LOC105372710, LOC105372988, LOC105373418, LOC105373496, LOC105373888, LOC105374235, LOC105374971,
LOC105375303, LOC105375523, LOC105375635, LOC105375924, LOC105376060, LOC105376292, LOC105376429, LOC105376944, LOC105377134, LOC105377329, LOC105378209, LOC105378311, LOC105379109, LOC107984377, LOC107984643, LOC107984948, LOC107984970, LOC107985020, LOC107986277, LOC107986768, LOC107986951, LOC107987014, LOC112267992, LOC112268136, LOC112268411,
LOC122526780, LOC124900192, LOC124900193, LOC124900229, LOC124900268, LOC124900275, LOC124900322, LOC124900339, LOC124900352, LOC124900370, LOC124900372, LOC124900375, LOC124900379, LOC124900383, LOC124900393, LOC124900399, LOC124900407, LOC124900414, LOC124900430, LOC124900454, LOC124900476, LOC124900502, LOC124901075, LOC124901355, LOC124901405,
LOC124901449, LOC124901861, LOC124901990, LOC124902076, LOC124902079, LOC124902105, LOC124902108, LOC124902280, LOC124902324, LOC124902453, LOC124902769, LOC124902860, LOC124902940, LOC124903031, LOC124903037, LOC124903101, LOC124903233, LOC124903372, LOC124903629, LOC124903667, LOC124903670, LOC124903750, LOC124903956, LOC124904039, LOC124904048,
LOC124904137, LOC124904154, LOC124904242, LOC124904411, LOC124904546, LOC124904631, LOC124904634, LOC124904642, LOC124904666, LOC124904695, LOC124904795, LOC124904890, LOC124904917, LOC124905119, LOC124905134, LOC124905166, LOC124905176, LOC124906145, LOC124906209, LOC124906712, LOC124906892, LOC124907725, LOC124907878, LOC127814295, LOC158434,
LOC284788, LOC375196, LOC389602, LOC390332, LOC391092, LOC613206, LOC645967, LOC646012, LOC730098, LOC730338, LOC93429, LOC93463, LOH12CR2, LONP1, LONP2, LOX, LOXL1, LOXL1-AS1, LOXL3, LPAR1, LPAR2, LPCAT1, LPCAT3, LPCAT4, LPGAT1,
LPGAT1-AS1, LPIN1, LPIN2, LPIN3, LPP, LPXN, LRAT, LRATD1, LRATD2, LRCH1, LRCH3, LRCH4, LRFN2, LRFN3, LRFN4, LRGUK, LRIF1, LRIG1, LRIG2, LRIG2-DT, LRIG3, LRIG3-DT, LRMDA, LRP1, LRP10,
LRP11, LRP12, LRP1B, LRP2, LRP2BP, LRP3, LRP4-AS1, LRP5, LRP6, LRPAP1, LRPPRC, LRR1, LRRC1, LRRC14, LRRC14B, LRRC15, LRRC20, LRRC23, LRRC24, LRRC26, LRRC27, LRRC28, LRRC3, LRRC3-DT, LRRC34,
LRRC36, LRRC37A3, LRRC37A5P, LRRC40, LRRC41, LRRC42, LRRC45, LRRC46, LRRC47, LRRC49, LRRC51, LRRC52-AS1, LRRC58, LRRC59, LRRC61, LRRC63, LRRC71, LRRC74B, LRRC75A, LRRC78P, LRRC8A, LRRC8B, LRRC8D, LRRC8E, LRRC9,
LRRCC1, LRRD1, LRRFIP1, LRRFIP2, LRRIQ1, LRRIQ3, LRRK1, LRSAM1, LRWD1, LSAMP, LSG1, LSM10, LSM14B, LSM2, LSM3, LSM4, LSM5, LSM6, LSM8, LSP1, LSR, LSS, LST1, LTA4H, LTAP1,
LTB4R, LTBP1, LTBP2, LTBP3, LTBP4, LTBR, LTC4S, LTK, LTN1, LTO1, LTV1, LUC7L, LUC7L2, LUC7L3, LUCAT1, LUM, LURAP1L-AS1, LUZP1, LUZP2, LVRN, LXN, LY6E, LY6G5C, LY6H, LY6S-AS1,
LY75, LY75-CD302, LY86, LY86-AS1, LYN, LYPD1, LYPD3, LYPD5, LYPD6B, LYPLA2, LYPLAL1, LYPLAL1-DT, LYRM1, LYRM2, LYRM4, LYRM7, LYSET, LYSMD1, LYSMD2, LYSMD3, LYSMD4, LYST, LYZ, LZIC, LZTFL1,
LZTR1, LZTS2, LZTS3, M1AP, M6PR, MAB21L3, MAB21L4, MACC1, MACC1-AS1, MACC1-OT1, MACF1, MACIR, MACO1, MACROD1, MACROD2, MACROH2A1, MACROH2A2, MAD1L1, MAD2L1, MAD2L1BP, MAD2L2, MADCAM1, MADD, MAEA, MAEL,
MAF, MAF1, MAFA, MAFB, MAFF, MAFK, MAFTRR, MAG, MAGEA11, MAGED1, MAGI1, MAGI1-IT1, MAGI2, MAGI3, MAGIX, MAGOH, MAGOH-DT, MAGOHB, MAGT1, MAHAC, MAIP1, MAL2, MALAT1, MALL, MALRD1,
MALSU1, MALT1, MAML1, MAML3, MAMLD1, MAN1A1, MAN1A2, MAN1B1, MAN2A2, MAN2B1, MAN2B2, MAN2C1, MANBAL, MANEA, MANEA-DT, MANEAL, MANF, MANSC1, MAOA, MAP1A, MAP1LC3A, MAP1LC3B, MAP1LC3B2, MAP1S, MAP2,
MAP2K1, MAP2K2, MAP2K3, MAP2K4, MAP2K5, MAP2K6, MAP2K7, MAP3K1, MAP3K10, MAP3K11, MAP3K12, MAP3K13, MAP3K14, MAP3K2, MAP3K2-DT, MAP3K21, MAP3K3, MAP3K4-AS1, MAP3K7, MAP3K8, MAP3K9, MAP3K9-DT, MAP4, MAP4K1, MAP4K2,
MAP4K3, MAP4K3-DT, MAP4K4, MAP4K5, MAP7D1, MAP9, MAPDA, MAPK1, MAPK10, MAPK11, MAPK13, MAPK14, MAPK15, MAPK1IP1L, MAPK3, MAPK6, MAPK6-DT, MAPK7, MAPK8, MAPK8IP1, MAPK8IP2, MAPK8IP3, MAPK9, MAPK9-DT, MAPKAP1,
MAPKAPK2, MAPKAPK3, MAPKAPK5, MAPKAPK5-AS1, MAPKBP1, MAPRE2, MAPT, MARCHF10, MARCHF10-DT, MARCHF2, MARCHF3, MARCHF4, MARCHF5, MARCHF6, MARCHF6-DT, MARCHF7, MARCHF8, MARCHF9, MARF1, MARK2, MARK3, MARK4, MARS1, MARS2, MARVELD1,
MARVELD2, MARVELD3, MAS1L, MASP1, MAST1, MAST2, MAST3, MAST4, MASTL, MAT2A, MAT2B, MATCAP1, MATCAP2, MATN1-AS1, MATN2, MATR3, MAU2, MAVS, MAX, MAZ, MB, MB21D2, MBD1, MBD2, MBD3L1,
MBD4, MBD5, MBD6, MBIP, MBL2, MBNL1, MBNL1-AS1, MBOAT1, MBOAT7, MBP, MBTD1, MBTPS1, MBTPS2, MC1R, MC3R, MC5R, MCAM, MCAT, MCC, MCCC1, MCCC2, MCEE, MCF2L, MCF2L2, MCFD2,
MCIDAS, MCL1, MCM10, MCM2, MCM3, MCM3AP, MCM3AP-AS1, MCM4, MCM5, MCM6, MCM7, MCM8, MCM9, MCMBP, MCMDC2, MCOLN1, MCPH1-DT, MCRIP1, MCRIP2, MCRS1, MCTP1, MCTS1, MCTS2, MCU, MCUB,
MCUR1, MDC1, MDFIC, MDGA1, MDH1, MDH1B, MDH2, MDK, MDM2, MDM4, MDN1, MDP1, ME1, MEA1, MEAF6, MEAK7, MECOM, MECP2, MECR, MED1, MED12, MED12L, MED13, MED13L, MED14,
MED15, MED15P9, MED16, MED18, MED19, MED20, MED21, MED22, MED23, MED24, MED25, MED26, MED27, MED28, MED28-DT, MED29, MED30, MED31, MED4, MED6, MED7, MED8, MED9, MEF2A, MEF2C,
MEF2C-AS1, MEF2D, MEG3, MEGF6, MEGF8, MEGF9, MEIG1, MEIOC, MEIS1, MEIS2, MEIS3, MELTF-AS1, MEMO1, MEMO1P4, MEN1, MEPCE, MESD, MESP1, MESP2, MEST, MET, METAP1, METAP1D, METAP2, Metazoa_SRP,
METRN, METRNL, METTL1, METTL13, METTL14, METTL14-DT, METTL15, METTL17, METTL18, METTL21A, METTL22, METTL23, METTL25, METTL25B, METTL26, METTL27, METTL2A, METTL2B, METTL3, METTL4, METTL5, METTL6, METTL8, METTL9, MEX3B,
MEX3C, MEX3D, MFAP1, MFAP2, MFAP3, MFAP4, MFF, MFF-DT, MFGE8, MFN1, MFN2, MFSD1, MFSD11, MFSD12, MFSD6, MFSD8, MGA, MGAM, MGAT1, MGAT2, MGAT4B, MGAT5, MGAT5B, MGC16275, MGLL,
MGME1, MGP, MGRN1, MGST1, MGST2, MHENCR, MIA2, MIA2-AS1, MIA3, MIATNB, MIB1, MIB2, MICA, MICAL1, MICAL2, MICAL3, MICALL2, MICB, MICOS10, MICOS10-DT, MICOS13, MICU1, MICU2, MID1IP1, MID2,
MIDEAS, MIDN, MIEF1, MIEF2, MIEN1, MIER1, MIER2, MIF, MIF4GD, MIF4GD-DT, MIGA1, MIGA2, MIIP, MILIP, MIMS1, MIMS2, MINAR1, MINCR, MINDY1, MINDY2, MINDY2-DT, MINDY3, MINK1, MINPP1, MIOS,
MIOX, MIP, MIPEPP3, MIPOL1, MIR1-1HG, MIR1183, MIR1207, MIR1224, MIR1238, MIR1244-4, MIR1251, MIR1253, MIR1258, MIR125A, MIR1289-1, MIR1291, MIR1302-3, MIR1302-4, MIR1303, MIR132, MIR135A1, MIR135B, MIR138-1, MIR141, MIR142HG,
MIR149, MIR152, MIR153-1, MIR1538, MIR155HG, MIR181C, MIR181D, MIR190A, MIR191, MIR1912, MIR1915, MIR1915HG, MIR193BHG, MIR194-2HG, MIR196A1, MIR200C, MIR200CHG, MIR210, MIR210HG, MIR211, MIR2113HG, MIR212, MIR221, MIR222, MIR22HG,
MIR23A, MIR26A2, MIR27A, MIR2909, MIR30A, MIR3122, MIR3135A, MIR3142HG, MIR3143, MIR3153, MIR3155A, MIR3168, MIR3178, MIR3180-5, MIR3181, MIR3188, MIR3189, MIR3190, MIR3193, MIR3195, MIR320A, MIR324, MIR339, MIR3613, MIR3621,
MIR3622B, MIR3646, MIR3649, MIR3651, MIR3659HG, MIR365A, MIR3663, MIR3667, MIR3677, MIR3678, MIR3689A, MIR3689B, MIR3689D1, MIR3689D2, MIR375, MIR378D2HG, MIR378H, MIR3912, MIR3913-1, MIR3914-2, MIR3926-1, MIR3928, MIR3929, MIR3936HG, MIR3939,
MIR3972, MIR409, MIR425, MIR4251, MIR4256, MIR4258, MIR4259, MIR4322, MIR4328, MIR4425, MIR4435-1, MIR4435-2, MIR4448, MIR4449, MIR4453HG, MIR4458HG, MIR4470, MIR4477A, MIR4477B, MIR4479, MIR4482, MIR4492, MIR4493, MIR449C, MIR4500HG,
MIR4503, MIR4505, MIR4512, MIR4513, MIR4514, MIR4515, MIR4519, MIR4521, MIR4522, MIR4524A, MIR4525, MIR4530, MIR4531, MIR4634, MIR4655, MIR4659B, MIR4661, MIR4665, MIR4669, MIR4672, MIR4674, MIR4675, MIR4676, MIR4681, MIR4692,
MIR4695, MIR4727, MIR4733, MIR4734, MIR4736, MIR4737, MIR4754, MIR4756, MIR4757, MIR4779, MIR4795, MIR4799, MIR4999, MIR5008, MIR5087, MIR5091, MIR5093, MIR5188, MIR5189, MIR5194, MIR541, MIR548A3, MIR548AL, MIR548AM, MIR548AW,
MIR548Z, MIR550A1, MIR550A2, MIR550B1, MIR5588, MIR5591, MIR563, MIR567, MIR5684, MIR5694, MIR5696, MIR5699, MIR5700, MIR5707, MIR5708, MIR6070, MIR6074, MIR6077, MIR6089, MIR618, MIR623, MIR635, MIR638, MIR6508, MIR6509,
MIR6515, MIR659, MIR6737, MIR6752, MIR6754, MIR6768, MIR6775, MIR6781, MIR6784, MIR6786, MIR6803, MIR6811, MIR6814, MIR6821, MIR6825, MIR6839, MIR6853, MIR7-3, MIR7-3HG, MIR7111, MIR7155, MIR759, MIR762HG, MIR7845, MIR7854,
MIR7973-1, MIR8059, MIR8060, MIR8074, MIR8086, MIR9-1HG, MIR9-3HG, MIR933, MIR99AHG, MIRLET7I, MIRLET7IHG, MIS12, MIS18A, MIS18BP1, MISFA, MISO1, MISP, MISP3, MITD1, MITF, MIX23, MKI67, MKKS, MKLN1, MKLN1-AS,
MKNK1, MKNK2, MKRN1, MKRN2, MKS1, MLANA, MLEC, MLF1, MLF1-DT, MLF2, MLH1, MLH3, MLKL, MLLT1, MLLT10, MLLT11, MLLT3, MLLT6, MLPH, MLST8, MLXIP, MLXIPL, MLYCD, MMAB, MMACHC,
MMADHC, MMD, MME, MMEL1, MMEL1-AS1, MMGT1, MMP11, MMP15, MMP16, MMP2, MMP24OS, MMP3, MMS19, MMS22L, MMUT, MN1, MNAT1, MNDA, MNMIP1, MNS1, MNT, MNX1, MOAP1, MOB1A, MOB3A,
MOB3C, MOB4, MOCOS, MOCS2, MOCS2-DT, MOCS3, MOG, MOGAT1, MOGS, MOK, MON1A, MON1B, MON2, MON2-AS1, MORC2, MORC3, MORF4L1, MORF4L2, MORN1, MORN2, MORN4, MORN5, MOSMO, MOSPD2, MOSPD3,
MOV10, MOV10L1, MPC1, MPDU1, MPDU1-AS1, MPDZ, MPHOSPH10, MPHOSPH10P1, MPHOSPH6, MPHOSPH8, MPHOSPH9, MPI, MPIG6B, MPLKIP, MPND, MPP1, MPP2, MPPE1, MPRIP, MPST, MPV17, MPV17L2, MPZL1, MPZL2, MPZL3,
MR1, MRAP2, MRAS, MRC2, MRE11, MREG, MRFAP1, MRGBP, MRGPRF, MRGPRG-AS1, MRI1, MRM2, MRM3, MRNIP, MRNIP-DT, MROCKI, MROH1, MROH2B, MROH6, MROH7, MROH7-TTC4, MROH8, MRPL1, MRPL10, MRPL11,
MRPL12, MRPL13, MRPL14, MRPL15, MRPL16, MRPL17, MRPL18, MRPL19, MRPL2, MRPL20, MRPL20-AS1, MRPL21, MRPL22, MRPL24, MRPL27, MRPL28, MRPL3, MRPL30, MRPL32, MRPL33, MRPL34, MRPL35, MRPL36, MRPL37, MRPL38,
MRPL39, MRPL4, MRPL40, MRPL41, MRPL42, MRPL43, MRPL44, MRPL45, MRPL46, MRPL47, MRPL48, MRPL49, MRPL50, MRPL51, MRPL52, MRPL53, MRPL54, MRPL55, MRPL57, MRPL57P1, MRPL57P7, MRPL58, MRPL9, MRPS10, MRPS11,
MRPS12, MRPS14, MRPS15, MRPS16, MRPS17, MRPS18A, MRPS18B, MRPS18C, MRPS2, MRPS21, MRPS22, MRPS23, MRPS24, MRPS25, MRPS27, MRPS28, MRPS30, MRPS30-DT, MRPS31, MRPS31P1, MRPS31P5, MRPS33, MRPS34, MRPS35, MRPS5,
MRPS7, MRPS9, MRRF, MRS2, MRTFA, MRTFB, MRTO4, MS4A1, MS4A5, MSANTD2, MSANTD2-AS1, MSANTD3, MSANTD4, MSC, MSC-AS1, MSH2, MSH3, MSH5, MSH5-SAPCD1, MSH6, MSI2, MSI2-AS1, MSL1, MSL2, MSMO1,
MSRB1, MSRB2, MST1, MSTO1, MSX2, MT-ATP6, MT-CO1, MT-CO2, MT-CO3, MT-CYB, MT-ND1, MT-ND2, MT-ND3, MT-ND4, MT-ND4L, MT-ND5, MT-ND6, MT-RNR1, MT-RNR2, MT-TA, MT-TC, MT-TD, MT-TE, MT-TF, MT-TG,
MT-TH, MT-TI, MT-TL1, MT-TL2, MT-TM, MT-TN, MT-TP, MT-TQ, MT-TR, MT-TS2, MT-TT, MT-TV, MT-TW, MT-TY, MTA1, MTA2, MTA3, MTAP, MTARC2, MTATP6P14, MTBP, MTCH1, MTCH2, MTCL2, MTCO2P23,
MTCO3P12, MTCP1, MTDH, MTERF1, MTERF2, MTERF3, MTERF4, MTF1, MTF2, MTFMT, MTFR2, MTG2, MTHFD1, MTHFD1L, MTHFD2, MTHFD2L, MTHFR, MTHFS, MTHFSD, MTIF2, MTIF3, MTLN, MTM1, MTMR11, MTMR12,
MTMR14, MTMR2, MTMR4, MTNAP1, MTND1P5, MTND2P23, MTND3P5, MTND4LP1, MTND4LP22, MTND4P18, MTND4P24, MTND4P9, MTND5P1, MTND5P17, MTO1, MTOR, MTPAP, MTPN, MTR, MTRES1, MTREX, MTRF1, MTRF1L, MTRFR, MTRR,
MTSS1, MTSS2, MTTP, MTURN, MTUS1, MTUS1-DT, MTX1, MTX2, MUC1, MUC12-AS1, MUC13, MUC16, MUC20, MUCL1, MUL1, MUS81, MUTYH, MVB12A, MVB12B, MVD, MVK, MVP, MX1, MX2, MXD1,
MXD3, MXD4, MXI1, MYADM, MYB, MYBBP1A, MYBL1, MYBL2, MYBPC1, MYBPC2, MYC, MYCBP2, MYCBP2-AS1, MYCNUT, MYDGF, MYEF2, MYEOV, MYG1, MYH10, MYH15, MYH6, MYH9, MYH9-DT, MYL11, MYL12-AS1,
MYL12A, MYL12B, MYL5, MYL6, MYL6B, MYL6B-AS1, MYLIP, MYLK, MYLK3, MYNN, MYO10, MYO15A, MYO15B, MYO18A, MYO18B, MYO19, MYO1A, MYO1B, MYO1B-AS1, MYO1E, MYO1G, MYO1H, MYO3B-AS1, MYO5A, MYO5C,
MYO6, MYO9A, MYO9B, MYOF, MYOM1, MYOM3, MYORG, MYPN, MYPOP, MYRFL, MYSM1, MYT1, MYT1L, MYZAP, MZB1, MZF1, MZT1, MZT2A, MZT2B, N4BP1, N4BP2, N4BP2L2, N4BP3, NAA10, NAA11,
NAA16, NAA20, NAA30, NAA35, NAA38, NAA50, NAA60, NAA80, NAAA, NAALADL2, NAB1, NAB2, NABP1, NABP2, NACA, NACA2, NACA4P, NACC1, NADK, NADK2, NADSYN1, NAE1, NAGA, NAGK, NAGLU,
NAGPA, NAGPA-AS1, NAIF1, NALT1, NAMPT, NAMPT-AS1, NANOS1, NANP, NANS, NAP1L1, NAPA, NAPB, NAPEPLD, NAPG, NAPRT, NARF, NARF-AS2, NARS1, NARS2, NASP, NAT1, NAT10, NAT14, NAT16, NAT9,
NATD1, NAV1, NAV2, NAV2-AS3, NAXD, NAXD-AS1, NBAS, NBEA, NBEAL1, NBEAL2, NBN, NBPF1, NBPF11, NBPF12, NBPF14, NBPF15, NBPF25P, NBPF3, NBPF9, NBR1, NBR2, NCALD, NCAM1, NCAM1-AS2, NCAM2,
NCAPD2, NCAPD3, NCAPG, NCAPG2, NCAPH, NCAPH2, NCBP1, NCBP2, NCBP2AS2, NCBP3, NCDN, NCEH1, NCF4, NCF4-AS1, NCK1, NCK1-DT, NCK2, NCKAP1, NCKAP1L, NCKAP5-AS2, NCKAP5L, NCLN, NCOA1, NCOA2, NCOA3
